Organism: Mus musculus
Source: miEAA, GO Annotations indirect mature

microRNAs (43):
mmu-miR-466q, mmu-miR-148a-3p, mmu-miR-30e-5p, mmu-miR-329-3p, mmu-miR-181a-5p, mmu-miR-466i-5p, mmu-miR-3969, mmu-miR-3082-3p, mmu-miR-5125, mmu-miR-105, mmu-miR-1960, mmu-miR-466o-3p, mmu-miR-99a-5p, mmu-miR-466i-3p, mmu-miR-152-3p, mmu-miR-758-3p, mmu-miR-466f-3p, mmu-miR-295-3p, mmu-miR-425-5p, mmu-miR-3110-5p, mmu-miR-466n-3p, mmu-miR-148b-3p, mmu-miR-100-5p, mmu-miR-466m-3p, mmu-miR-677-5p,
mmu-miR-150-5p, mmu-miR-743a-3p, mmu-miR-302b-3p, mmu-miR-149-5p, mmu-miR-743b-3p, mmu-miR-466l-5p, mmu-miR-5127, mmu-miR-99b-5p, mmu-miR-466d-5p, mmu-miR-294-3p, mmu-miR-302d-3p, mmu-miR-291a-3p, mmu-miR-302a-3p, mmu-miR-297a-5p, mmu-miR-676-3p, mmu-miR-362-3p, mmu-miR-466k, mmu-miR-223-3p

microRNA set: adenylate cyclase inhibiting G protein-coupled glutamate receptor activity (GO:0001640)
